# regulation of vesicle fusion

Organism: Gallus gallus
Source: Gene Ontology annotations
Aspect: biological process
Evidence codes: IEA electronic annotation

Any process that modulates the frequency, rate or extent of vesicle fusion.

Genes annotated directly (1):
- SYT4 (synaptotagmin 4): involved in, IEA

Further genes annotated to more specific terms (23):
SYT9 SYT1 ANXA1 CPLX3 A0A8V1AB59 RPH3AL SYT7 CPLX4 CPLX2 CPLX1 SYT11 SYT8 ZNRF1 DOC2B C2CD5 ABHD17A RPH3A RAB3A RIMBP2 ANKRD27 LOC769223 ZNRF2 SYT13

Identifier: GO:0031338
Parent terms: is a regulation of organelle organization; is a regulation of vesicle-mediated transport
Regulates: regulates vesicle fusion
Child terms with annotated genes: negative regulation of vesicle fusion (2); positive regulation of vesicle fusion (15); regulation of synaptic vesicle fusion to presynaptic active zone membrane (18)
